Organism: Homo sapiens
Source: Enrichr library Elsevier Pathway Collection
Set type: genes taking part in a curated pathway
Resource: http://www.transgene.ru/disease-pathways/

Genes (57):
ACTN4, ACVR1B, ACVR2A, ACVR2B, BCAR1, CAV1, CCND1, CFL1, CRK, FGF2, FN1, FOS, FYN, GRB2, IGF1, IGF1R, IL1B, IL6, IL6R, IL6ST, INHBA, ITGA1, ITGA5, ITGA6, ITGAV,
ITGB1, ITGB3, JAK1, JAK2, JUN, LIMK1, MAP2K1, MAP2K2, MAPK1, MAPK3, MAPK8, MIF, MYC, PDGFRA, PDGFRB, PTK2, RAF1, RHOA, ROCK1, SHC1, SMAD2, SMAD3, SMAD4, SOS1, SRC,
STAT3, STAT5A, TGFB1, TLN1, TNF, VCL, VTN

Gene set: Synovial Fibroblast Proliferation in Rheumatoid Arthritis
